Organism: Mus musculus
Source: DIANA-TarBase v9

Targets supported by HITS-CLIP (1141):
Babam2 Pex6 Abca2 Dnmt1 Fads2 Cln3 Btaf1 Myorg Mindy1 Gnb1 Gnptab Gm43738 Adamts6 Shank3 Fermt2 Gk Ctss Dhx30 Ppid Ghr Hps4 Dcaf7 Strip2 Lmbrd2 Hycc1
Cops2 Casq1 Rasl11b Sptbn1 Echs1 Mfsd2a Ttc7 Phf3 C8a Upb1 Arhgef19 Ces2g Med13 Dus2 Parva Fem1a Pgm2 P4hb Rabl3 Mtrex Pten Enc1 Zw10 Map3k5 Anp32b
Ube2e3 Cpt2 Lig3 Cltc Mib1 Tmem147 Gpx1 Ddx6 G3bp2 D17H6S53E Uqcc1 Bckdha Prkar2a Surf4 Gm45713 Ppt2 Snd1 Wdtc1 Ass1 Nfe2l1 Hectd4 Aco2 Sil1 Cblc Rnf185
Dock8 Cnot2 Ice1 Mthfd1 Btrc Pcx Tpr Atosb Ap3b1 Mapk1 Klf7 Acad11 Lamp2 Aldh6a1 Csf1r Bcl2l1 Rtn3 Rnf214 Gch1 Rfwd3 Npepl1 Tmem167 Ctsb Gtf2a1 Brd10
Cul7 Prrg3 Osbp Slc17a9 Ubr3 Dcn Mthfr Dync1i2 Notch2 Ephx2 Flt1 Ugt1a7c Qars1 Cd93 Lrp1 Pcbd2 Atrn Yif1b Trp53inp2 Pex13 Gaa Eppk1 Thrsp Pgrmc2 Cd164
Limch1 Abhd4 Mboat7 Rpn2 Afg3l2 Pop5 Fbxo30 Pfdn2 Skic2 Gnb4 Ngef Hmg20a Ackr4 Ttc39c Esrp2 Pycr3 Lmo7 Snx14 Hif1a Rnf128 Aox1 Nars1 Sumf1 Pnpla8 Psmd7
Sqor Cic Ric8a C6 Pfkl Tns1 Fem1b Rsbn1 Dnm2 Alad Men1 Rgn Zmym2 Bach2 Zfpm2 Dcaf6 Smu1 Acaa2 Cox10 Srebf1 Tle1 Ago2 Mup18 G6pc1 Atp13a3
Asl Slc43a2 Herc4 Adk Sucla2 Ces1d Ap1g1 Fasn Urah Macroh2a1 Ppp2ca Grhpr Tmem198b Mup22 Inpp5a Rtcb Mtfp1 Gamt Tmem214 Tle5 Gorasp2 Acox1 Gstm3 Pon3 Kdelr1
Epn1 Rbm20 Btd Reln Ssh2 Cyld Grn Pdzrn3 Lgr5 H2-K1 Ppa1 Grtp1 Eng G3bp1 Grsf1 Mgam Me3 Commd3 Samd8 Srrm2 Ctsd Dyrk1b Rfx1 Epas1 Hcfc1
Spop Tpp1 Ecpas Ptbp1 Ppp1r3a Ptgr3 Ndufb3 Hspd1 Tut4 Ces3a Slc46a3 Med24 Slc39a11 Birc2 Gldc Por Pfn1 Pex14 Myadm Nup85 Tnrc6b Greb1l Usp10 Atg12 Rrad
Tef Il2rg Eif2b4 Fbxl4 Svep1 Hsph1 Myo18a Srsf6 Qrich1 Cnot1 Hipk3 Slc38a3 Mrps18a Pdzk1 Srr Il7r Usp2 Dusp5 Slc6a13 Gtf2i Slc25a11 Gcn1 Mttp Atf5 Srp68
Ctnnd1 Hgd Trap1 Rgp1 Ebp Nampt Ubqln4 Ikbip Wapl Tcf7l2 Arvcf Cep290 Slc49a4 Stat2 Speg Hmces Shb Lsr Ppp3cb Slc16a1 Pglyrp2 Plpp3 Sel1l Kif1b Rps13
Tpi1 Hbs1l Atad2b Glyr1 Tspyl1 Serpinf2 Zdhhc12 St3gal3 Frmd4b Ttc17 Ankra2 Abhd17b Tor1aip2 Svil Adprhl1 Gls2 Sec14l2 Eif3k Angptl3 Egfr Crot Eif4g1 Plin5 Rac1 Hic1
Kash5 Dnaaf9 Acox2 Tgfbr1 Atp6ap1 Mfn1 Wdr82 Macf1 C4bp Usp45 Mcrip2 Cul2 Camk2b Dcaf12 Snx18 Sparc Rragd St3gal1 Hadhb Laptm5 Iffo2 Fanci Gprasp3 Abcd4 Chfr
Irf1 Slc25a25 C2cd2 Jagn1 Scamp1 Qsox2 Pum2 Fbrs Atxn3 Atxn7l3b Sik1 Gng5 Vkorc1l1 Atf7ip Slbp Upp2 Calr Faah Dock6 Kpnb1 Slc25a39 Heatr5a Stt3b Tspan12 Pitpna
Slc25a42 Dynll2 Bcl9l Elp1 Tmem63a Emp3 Ap5b1 Pzp2 Ralgapb Spg11 Atxn2l Cand1 Psmd1 Dmxl2 Hbegf Tcf25 Pemt Rc3h2 Hars2 Letm1 Pmpca Zwint Tead1 Itpkb Abca3
Hira Tnpo3 Acly Apex2 Srrt Alkbh7 Ahr Mia2 Sugp1 Aldh1b1 Smg1 Mtr Tpx2 Zfp462 Birc6 Eprs1 Hsp90ab1 Adh5 Pde4dip Mmadhc Chd7 Slc7a2 Eci1 Rad23b Septin7
Hal Cyp4f13 Rnps1 Adrb1 Ldlr Aurkb Ssr3 Adipor2 Hsf1 Bmp1 Ufl1 Sema6d Nup155 Ercc2 Luc7l3 Igbp1 Alb Klhl24 Dglucy Slc9a6 Glud1 Hpn Aifm2 Psmd13 Ehmt2
Nav1 Usp38 Smpdl3a Lrrfip2 Arpc4 Nfic Apip Amfr Pde2a Plin4 Tecr Nubp2 Anxa2 Gpd2 Neurl4 Aldh4a1 Lats1 Slc16a10 Ankrd13c Mup10 Mau2 Itih3 Plekha1 Dhx36 Mup11
Mfsd1 Sec16b Il6ra Fars2 H2az2 Efr3a Bltp2 Tnrc6a Mbl2 Smg9 Tsc22d2 Igf1 6820408C15Rik Hbp1 Myot Cd300a Vps4b Lpin2 Albfm1 Tram1 Ccser2 Ctps1 Cd81 Larp1 B230219D22Rik
Ythdf3 Cops6 Anxa6 Sptlc1 Tnks Taf3 Ppp6r2 Epha2 Rnf213 Nipbl Pdhx Nr6a1 Zbtb20 Bhmt2 Pigt Vac14 Hc Abcb10 Mknk2 Eif3c Drg1 Uox Itih2 Got1 Cdo1
Tm4sf4 Kif5b Anapc1 Meis2 Tyk2 Cep164 Hsp90b1 Nedd4 Ces3b Ppme1 Churc1 Stx6 Sec24d Trappc8 Wdr24 Sc5d Ints1 Fsd1l Coro6 Hacl1 Mup1 Herc2 Slc39a13 Pcbp2 Pald1
Pik3c3 Idnk Adcy6 Slc6a8 Slc38a2 Thoc1 Tarbp1 Qsox1 Rogdi Lipe Ndufv1 Abhd17c Ubr1 Clcn7 Ahdc1 Exosc1 Sptbn2 Abcc2 Psen2 Fzd5 Lrba Prelp Tnrc6c Mpzl1 Pdxdc1
Flna Rnf144b Itm2b Kpna6 Arglu1 Ddx3x Purb Serpind1 Tns2 Otc Shmt1 Selenop Hspa9 Usf1 Aldh8a1 Ccnt1 Tbc1d20 Selenot Xylb Flnc Cdk12 Abcb6 Mia3 Scarb2 Plekhg3
Brd2 Rab1a Tgfbrap1 Emg1 Cpeb4 Slc3a2 Raver1 Scaf11 Ipo4 Pkd1 Lysmd3 Arf5 Ide Mybpc3 Tuba4a Ndufa9 R3hdm1 Rab17 Sephs1 Cep85 Appbp2 Mmaa Ppp1r12c Sidt2 Ppil1
Akap5 H2-Q10 Zfp598 Bnip2 Lin7c F7 Htt Cd300lg Arel1 Serpina3k Copg1 Arf3 Gm20716 Taok2 Apoa5 Ifi35 Zbed6 Klhl3 Nol6 Fubp1 Oplah Ube3c Gigyf1 Osgin1 Nploc4
Mov10 Calu Slc25a47 Fkbp15 Idh3b Abcc8 Ddc Dcaf5 Cbx5 Ddb2 Per2 Susd6 Patj Psmc3 Sars1 Prkaca Sult1a1 Tshz1 Tbce Hspb7 Zmiz1 Man2a1 Pi4ka Peli1 Lpcat3
Yme1l1 Agmat Afm Myh9 Ireb2 Ecsit Gpr146 Cct6a Sdc4 Il6st Nemf Ing3 Mrpl12 Rasgrp1 Tmem168 Cdh2 Canx Slc25a38 Ndfip2 Hao1 Ccnc Pank3 Rex1bd Depdc5 Tnks2
Copz1 Col1a1 Dbt Tnpo2 Fam120a Cnot8 Elmod2 Setd7 Tgoln1 Lpin1 Herpud2 Kat6b Tomm70a Etfdh Wac Klf10 Gm21969 Kmt2a Ulk2 Ccdc97 Mrrf Irs2 Strn4 Aass Natd1
Ywhaz Arhgap6 Slc39a14 Smad4 Dctn2 Alas1 Tnfrsf1b Prr12 Txnrd1 Ctnnb1 Kctd9 Aak1 Pde3a Eef1d Hagh Vps13b Agpat3 Ibtk Mup7 Cbs Prrc2c Gnpat Aspg Sacm1l Galnt1
Prpf6 Gc Cyp2c70 Oit3 Rpl6 Myrf Ces2a Herc1 Clic4 Igfbp4 Acacb Ndrg2 Fpgs Msn Timm10 Prodh2 Ddi2 Rps6kb1 Ptpn9 Cyp2c29 Tmem8b Mapk1ip1l Ltbr Fah Ncbp1
Oxnad1 Usp31 Bzw1 Myo10 Fn1 Mrpl58 Kctd10 Ugcg Tcaim Zcchc24 Mdh2 Huwe1 Mgat1 Proser1 U2af2 Man1a2 Zfr Slc2a2 Pklr Senp5 Eif2b1 Atg7 Gpi1 Agt Kif1c
Slc35h1 Ahsa2 Plk2 Dipk2a Eri1 Ifi30 Hgfac Mettl9 Nrn1 Ubac2 Socs5 Agl Vps35 Tmem53 Etfb Chmp2a Clic1 Wdfy3 Gprc5b Fyb2 Tnpo1 Lss Arfip2 Rps6ka1 Mark3
Exoc6 Asb2 Esd Mllt10 Isoc1 Smarca4 Slc35d1 Caprin1 Lcp1 Prkdc Tmem245 Ehd3 Csnk2b Slc27a2 Clu Polg Mios Sbno1 Prlr Fkbp9 Mxd1 Hectd1 Tln2 Hspa4l Nfia
Ctsc Dpp8 Cavin4 Nnt Baz1b Atg9a Tet3 Psme4 Brap Pnpo Lgmn Flot2 Bmpr2 Cth Psma1 Fbxo32 Iigp1 Scn5a Acadvl Lap3 Ltn1 Serinc5 Hsd3b3 4833439L19Rik Cse1l
Nipsnap1 Mdn1 Adsl Cnbp BC005537 Myo1b Arl6ip1 Marchf6 Zfp629 Setdb1 Nbr1 Atp1a1 Fryl Atp6ap2 Dusp1 Dennd1b Cav2 Ptprf Twf2 Nolc1 Nfe2l2 Copb2 Naa60 Pnn Emc1
Gcgr Serpina3n Cpeb3 Arnt Ptp4a3 Twsg1 Agrn Nucks1 Idh1 Wdr5 Ctnna1 Gulo Tmbim4 Katnbl1 Urb2 Limk2 Mepce Rere Chka Gclm Pgm5 Cav1 Eif3m Leap2 Cap1
Zfp706 Impdh1 Tfr2 Nckap1 Ogn Msrb3 Ankrd52 Mief1 Lims1 Met Iyd Tob1 Gabarap Lrp4 Uqcr10 Naa40 Zcchc2 Obscn Cpsf6 Erbb2 Tmcc1 Cadm1 Adi1 Virma Cox15
Bmp2 Rdh16f2 Tgfa Ccnd3 Fgfr3 Gpld1 Aldh3a2 Prpf8 Atp5f1a Arfgef2 Itga3 Trabd Ddah2 Ncbp3 Edc4 Klhdc2 Git1 Ubr4 Parp3 Trappc11 Dact1 Efcab14 Dolk Epc1 Eif4g3
Pnpla6 Bcorl1 Cd74 Tsc22d1 Ubr5 Ambra1 Fat1 Ap3d1 Azgp1 Kctd3 Adnp Pik3cb Sgsh Dpyd Tst Usp15 Plxnb2 Sorbs2 Arl5b Dync1h1 Ak3 Ube2k Tm7sf2 Fh1 Actn4
Wnk1 Uroc1 Rrm1 Exosc10 Vps13c Crtc3 Iars1 Flad1 Ankrd46 Pafah1b1 Micos13 Zcchc14 Zc3hc1 Igfbp1 Arid1a Magi3 Slc35a4 Prodh Cdc37l1 Ap2b1 Klhdc8a Zfp770 Pdp1 Blcap Emc10
Nisch Col1a2 Nufip2 Ivns1abp Tsc22d3 Atp1b1 Nr3c1 Pttg1ip Ppp3ca Pcnx1 Fbxw7 Gpam Clcn3 Irs1 Yipf1 Paqr9 Slc29a1 Dop1b Nsun4 Lrrc41 Vasp Gadd45gip1 Ppp1ca Xab2 Iqsec1
Nudt4 Pik3ip1 Miga2 Dhrs4 Cd320 Rab1b Ap2s1 Smchd1 Usp19 Tor1a Arhgdia Apob Gna12 Npr1 Vwa5a Spry4 Trib2 Gzf1 Nucleolin Arid2 Vps13d Erbin Npc2 Aox3 Atxn1l
Psmd2 C9orf72 Ptbp3 Skic3 Evi5l Zfp646 Rab21 Zfp36l1 Prex1 Dcbld1 Ssr4 Strn3 Aldh7a1 Plcg1 Rab33b Ywhab Stt3a Herpud1 Ubap1 Ankrd40 Fto Ift46 Scyl3 Ddost Dpp3
Ubn2 Vim Heatr3 Cyp27a1 Casp8 Slc25a15 Ctsz Akap13 Mtus1 Cps1 Vwa8 Rab14 Gga3 Sord Rbl2 Wbp1l Cbl Mup14 Gpatch2l Prox1 Cyp3a11 Atp5f1b Tspan7 Ppp6c Flnb
Txndc15 Sugct Ing4 Acsl1 Smc6 Ankhd1 Ceacam1 Usp14 Aff4 Crebl2 Plxna2 Lrch3 Nop14 Ubtd1 Zbtb16 Gpcpd1

Targets supported by HITS-CLIP, qCLASH (11):
Psap, Arsa, Sec24c, Srcap, Eef2, Tmem185a, Plec, Smap1, Mtpn, Retreg2, Zfp292

Targets supported by Other (1):
Ezh2

Targets supported by qCLASH (33):
- Nptxr (neuronal pentraxin receptor)
- Trip10 (thyroid hormone receptor interactor 10)
- Tram2 (translocating chain-associating membrane protein 2)
- Tmem181a (transmembrane protein 181A)
- Slc19a2 (solute carrier family 19 (thiamine transporter), member 2)
- Dyrk2 (dual-specificity tyrosine phosphorylation regulated kinase 2)
- Taf1d (TATA-box binding protein associated factor, RNA polymerase I, D)
- Csf1 (colony stimulating factor 1 (macrophage))
- Tmem101 (transmembrane protein 101)
- Ajuba (ajuba LIM protein)
- Pip5k1a (phosphatidylinositol-4-phosphate 5-kinase, type 1 alpha)
- Dusp9 (dual specificity phosphatase 9)
- Jpt1 (Jupiter microtubule associated homolog 1)
- Spc25 (SPC25, NDC80 kinetochore complex component, homolog (S. cerevisiae))
- Rab11fip3 (RAB11 family interacting protein 3 (class II))
- Alg5 (ALG5 dolichyl-phosphate beta-glucosyltransferase)
- Vav2 (vav guanine nucleotide exchange factor 2)
- Tmem38b (transmembrane protein 38B)
- Il1r1 (interleukin 1 receptor, type I)
- Nomo1 (nodal modulator 1)
- Fam131b (family with sequence similarity 131, member B)
- Smg5 (SMG5 nonsense mediated mRNA decay factor)
- Fbxo5 (F-box protein 5)
- Zfp955b (zinc finger protein 955B)
- Wdr18 (WD repeat domain 18)
- Sdhaf2 (succinate dehydrogenase complex assembly factor 2)
- Gm42715
- Calm1 (calmodulin 1)
- Cyb5r1 (cytochrome b5 reductase 1)
- Ccnb1 (cyclin B1)
- Prdx6 (peroxiredoxin 6)
- Atp2a2 (ATPase, Ca++ transporting, cardiac muscle, slow twitch 2)
- Unkl (unkempt family like zinc finger)

microRNA: mmu-miR-214-3p
